20460173-ImmPortTGF-betaFamilyMembers
Homo sapiens, Harmonizome dataset GeneSigDB Published Gene Signatures

Study: PMID:20460173
Link: http://genesigdb.org/genesigdb/signaturedetail.jsp?signatureId=20460173-ImmPortTGF-betaFamilyMembers
Set type: PubMedID
Association: gene-PubMedID associations by PubMedID of publication reporting gene signature
Measurement: association by data aggregation

Genes (33):
- GDF11 (growth differentiation factor 11)
- GDF9 (growth differentiation factor 9)
- TGFB3 (transforming growth factor beta 3)
- BMP5 (bone morphogenetic protein 5)
- INHBA (inhibin subunit beta A)
- LEFTY1 (left-right determination factor 1)
- BMP2 (bone morphogenetic protein 2)
- BMP10 (bone morphogenetic protein 10)
- BMP6 (bone morphogenetic protein 6)
- INHBC (inhibin subunit beta C)
- INHBB (inhibin subunit beta B)
- BMP15 (bone morphogenetic protein 15)
- GDF15 (growth differentiation factor 15)
- INHA (inhibin subunit alpha)
- INHBE (inhibin subunit beta E)
- BMP8B (bone morphogenetic protein 8b)
- TGFB1 (transforming growth factor beta 1)
- BMP1 (bone morphogenetic protein 1)
- GDF6 (growth differentiation factor 6)
- TGFB2 (transforming growth factor beta 2)
- GDF5 (growth differentiation factor 5)
- GDF10 (growth differentiation factor 10)
- GDF7 (growth differentiation factor 7)
- GDF3 (growth differentiation factor 3)
- NODAL (nodal growth differentiation factor)
- BMP7 (bone morphogenetic protein 7)
- GDNF (glial cell derived neurotrophic factor)
- LEFTY2 (left-right determination factor 2)
- BMP3 (bone morphogenetic protein 3)
- BMP4 (bone morphogenetic protein 4)
- GDF1 (growth differentiation factor 1)
- GDF2 (growth differentiation factor 2)
- BMP8A (bone morphogenetic protein 8a)
